microfibril assembly
Homo sapiens, Gene Ontology annotations

The aggregation, arrangement and bonding together of microfibril.

Identifier: GO:0160054
Parent terms: is a cellular component assembly; is a supramolecular fiber organization
Aspect: biological process
Evidence codes: IMP mutant phenotype

Genes annotated directly (1):
- THSD4 (thrombospondin type 1 domain containing 4): involved in, IMP PMID:32855533
